# Chronic Lymphocytic Leukemia

Organism: Homo sapiens
Source: Enrichr library DisGeNET
Set type: genes associated with a disease
Resource: https://www.disgenet.org

Genes (1119):
HDLBP, SDC1, HSP90AA1, THBD, GRAMD1B, LAMC2, SF3B1, MIR15A, PIK3CD, KLK14, SPANXA2, VEGFA, BACH2, FCRL4, MIB1, SP110, TNFRSF10B, IFI27, TNFSF13B, GALNS, ETS2, AIMP1, COL11A2, PTPRO, HSPB3,
RELB, MIR9-3, MDM4, IL19, EPHB6, RABGEF1, ETV3, MECOM, SPG7, PAGR1, LEF1, BAG3, IGHV3-75, MAP2K7, CALCA, NRIP1, ANGPT2, SETDB2, CLOCK, SEA, NGFR, HSPD1, ROR1, SLC29A2, TRGC1,
TP53, MIR9-2, XBP1, LOC102724971, CD5, TNFSF13, IL18, CD1D, IL18RAP, IGKV2-29, SAT1, MIR143, CYFIP2, MIR145, RPS15, S1PR1, ABO, CDH1, TCL1B, CHEK2, MBTPS1, YWHAB, IGHV1-2, CD274, CXCL13,
GSTM2, LPL, DPP4, CAV1, IGHG1, ALLC, CFLAR, BAX, MIR181B1, BCL6, CCL25, GNLY, PPARA, HIF1A, KLRK1, CDKN1B, DCTN6, BID, GLI1, H2AC18, BMF, PRAME, BCL2A1, FAT1, NOS2,
MIR196B, HPGDS, DSP, WLS, NUP214, TRD, BAK1, ARHGEF2, FMNL1, TERF2IP, MIR650, ICAM1, CCR8, CALM2, CTSG, XRCC1, ZNF300, PTK2, LAP, MAPK1, HNF4A, RAD21, GLB1, IGHG3, MIR640,
CPEB1, MBL3P, HVCN1, MIR146A, TRERNA1, ADAM29, DNM1L, SLC35B2, SLC23A2, MRO, RASGRF1, RIPK3, CSF2RA, ROCK2, LAMP3, PDE4A, PDE3B, IL2RG, HCLS1, DOCK10, MIR129-2, LRP4, CASP8, SDC2, IGK,
NUP98, IGHV5-78, SIGLEC7, MAML2, DLEU1, TRIM63, MT-CO2, TNFRSF9, CCR2, BCL9, TCL1A, MIR214, LOC102723407, B2M, SLC12A9, H2AC4, TNFSF10, ITGB1, PLCG2, EEF1A2, FCGR3A, DROSHA, PPP1R13L, NCAPH2, RNF41,
CSRNP1, CRY1, PLXNB1, HSP90B1, ABCC11, CD37, CLEC12A, ARR3, KDR, ANXA5, ITGA4, CLCN5, IGHV1-69, FGF2, TFR2, ITGB1BP1, IGKV1-39, JAK3, ESR1, PDE7B, IL10, IL12RB2, CREBRF, RGCC, BCL11B,
FH, IFNG, MCPH1, NOD2, SI, DUSP5, TNFRSF13C, ICOS, NR1I3, NR4A1, COX8A, HLA-C, MET, FANCB, TXN, IGHM, MSC, CDKN2B, FAP, MAPK8, CD70, SPANXA1, TNF, ERCC1, CLLU1,
IQGAP1, STUB1, MME, GAB1, ARHGEF7, CD2, MYNN, MIR497, CD79B, TRH, BTK, CXCR5, IL1RN, KRAS, CXCL8, FASLG, BIRC5, MIR124-1, ZMYND11, BMI1, IGLV@, KLRC4-KLRK1, IGHV1-12, VIM, IL21,
BCOR, FZD3, CUX1, NFATC1, XRCC6, HSPB2, HSF1, GRAP2, TARBP2P1, PHB1, GSTT1, CCNH, MUM1, CUL5, MSH2, C19orf48P, GPR37, GAST, SMYD2, RPL11, RNA28SN5, P2RX7, PDE7A, RBM14, CDK2,
FOXP3, TERF1, PTPRC, SEMG1, SAMHD1, ABCB5, POLDIP2, DKK1, TNFRSF1B, STIL, VAV1, JAK1, BCL2L12, TF, PTGS2, CYLD, RBL2, RARS1, ABCC3, HDAC9, CXADRP1, NEUROD1, TNFRSF10C, FLT3, CTTN,
MIR29B2, DVL1, PLAG1, U2AF1, SIRT1, NTS, FN1, B3GAT1, TGFB1, WDTC1, TNFSF9, CD8B, JUNB, BAG6, LOC390714, TFPI, FOXP1, EIF2AK2, SMARCC2, NCK1, HLA-DRB1, LAG3, WWC1, ADRB2, GPM6A,
CD160, SF3B2, SLC7A4, FLT3LG, MPG, SLC25A1, CASP9, OPN1SW, CIB1, NPM1, MRC1, CDKN1A, CD55, LMO1, MLXIP, ABCB6, IGKV@, TLR4, ZNF331, MYEOV, HLA-DQB1, TPP1, ARHGAP20, JUN, TOPBP1,
ADAMTS13, LSAMP, ENTPD1, LRP6, SUV39H1, TNRC6B, FMOD, USF1, CD1C, PLK2, MIR196A2, SELL, CD28, THOP1, CXXC1, ACOXL, RBM14-RBM4, KHSRP, ERCC2, PEG10, CDK4, ACE, CASP10, TNFRSF11A, SIRT2,
IGH, MIR155HG, SOSTDC1, LIG4, ZRSR2, HYCC2, MIR484, APC, LILRA4, PDCD4, PTPN22, IL22, NXT1, TARP, KLHL6, TRIM33, OSM, ATF5, TNFRSF10A, IL24, DPF3, PGM3, PECAM1, MBL2, LOC105369230,
HGF, TNFSF15, FZD6, DAPK1, FERMT3, PARP9, CD38, COLEC10, MIR130A, IL2, CD83, CRK, H2AC20, DDX3X, LRIG1, MIR223, SPANXC, DSC3, JUND, PEA15, LPA, JAG1, IGHV3-69-1, GNAS, ABCB1,
NR4A3, MIR142, HIP1R, DLEU2, MED12, IL5, LCK, CD34, HSPA5, SYK, MAP2K3, PIK3CG, CD6, NOTCH2, PTCH1, CDK9, DRC1, LATS2, TJP1, NQO1, SLC2A4RG, F9, PTPN11, ABCG2, ACP3,
PIK3C2B, KCTD1, SP100, NAT2, TP73, RAI1, IL1B, ETS1, DLEU7, SUV39H2, BECN1, PIM2, MIR155, CCL22, LTA, CD86, IL17F, MYH2, IRAIN, S1PR2, CYP3A7, IFNA13, BST1, WDR11, RELA,
IGF1R, FCER2, IL11RA, MIR146B, POLB, MIR3151, ABCA1, GPT, FAS, RUNX1T1, ARNT, HAS1, SRC, KCNH1, ACSBG1, SFRP2, EGFR, PLXNA2, VDAC1, DUSP1, CBL, FCRL2, MIR16-1, MIR125A, MIR377,
DBH, SLC28A2, IGKV1-5, MAGED4B, CYP2B6, ATM, FRZB, IBTK, SEMA6A, NXF2, CD58, ODC1, CCR7, CD79A, CXADR, HLA-DOA, IGLV3-21, PDCD1, PDCD1LG2, CD80, TNFRSF14, BMS1P20, PARP1, PPIL3, PMEL,
IRAK1, MIR107, CCL3, TRIP10, IRF3, IL11, EIF4E, CYP1A1, ERN1, ABCB4, PMAIP1, SOCS1, CEBPB, USP7, CD69, HOXA4, FGR, IL4, IFNA1, NCOA6, PRKCA, SERPINA5, ATR, DUSP5P1, JAK2,
CCDC50, ADCYAP1R1, CALM3, BIRC2, GPRC5A, TBC1D9, IGHD3-3, ANP32B, BCR, DUSP8, C11orf21, MIR15B, ID4, TP63, IFI16, MIR92A1, CLEC4D, RAP1A, FADD, IGHD, CR2, BAG1, OAS3, IGL, ZAP70,
H2AC8, RCBTB1, CCL13, CCL2, IL2RA, AURKA, SLC28A1, DXO, HPSE2, CRB3, MTG1, MPO, GSTP1, MIR22, MIR202, ICAM3, DACT3-AS1, LILRB2, SLC22A8, RITA1, DDX46, PRKCB, MIR708, IL6R, PAX5,
HLA-A, LYN, FCRL3, LAIR1, LPP, PSMG1, POU2AF1, IL3, WIF1, GADD45A, SEMA4D, BTG1, ISYNA1, OPRM1, NEAT1, COG1, KMT2A, CASP4, KLF6, CYP2C9, GSTK1, NR3C1, ITPR1, ULK4, KLRC4,
TUFM, NOS1, VENTX, CHD2, TNFRSF13B, APOE, ITGB2, OPN1LW, TNFSF4, CD19, AKT1, FLT1, FOSB, BSG, LILRB4, IGLL5, PTPA, VCAM1, CCL21, CBFA2T2, PIM1, TCF3, BRCA2, KRT31, SERPINB6,
YPEL5, KLRG1, MIR132, GORASP1, FAU, ERBB2, TREM1, APCDD1, IL17A, CD8A, ID3, E2F1, PIK3CA, MAPK14, IKBKB, EPHB2, FOXD3, ILRUN, MIR17HG, CXCL10, MIR29C, DLL1, MIR122, EPHA1, LAMA4,
CACYBP, EGR2, STAT5A, KCNRG, MCL1, PTEN, ALDH7A1, DMD, CD44, CFH, LAMP1, HLA-DRB4, NGF, DEK, VDR, TRIB2, STAT6, OCA2, MIR221, GJA1, ADAM28, ASS1, COMMD3-BMI1, ELL2, YWHAQ,
ITGAM, SP140, SH3BP4, RHOH, FCMR, CD59, CDC7, ZMYM3, XBP1P1, NT5E, PRKAR1A, GSR, MGA, ILK, ABL1, CR1, PRRT2, PLAT, HOXA13, CPOX, MNDA, MIR9-1, FOXO3, IGHV3OR16-7, VHL,
DOCK9, INSR, ARL11, TLR7, HLA-DQA1, CCL4, FOXM1, AK3, CNOT1, PREP, IGHV4-34, MARCKSL1, CALR, IGHD3-10, LOC105379528, ANG, TMSB4X, NCKAP1L, RAPH1, BMP6, CCND2, MIR30D, ETV5, COL18A1, MIF,
TSACC, MKI67, RNF217, PTPN6, TINF2, IKZF3, GUSB, TRAF1, ACTA2, TP53INP1, ITGAX, IL4R, NRAS, DVL2, MLH1, MS4A1, CDR2, MPRIP, CANX, BRCA1, EBF1, MEN1, PCNA, NPAT, TUBB4B,
CD22, COX5A, KANK2, CTLA4, CD74, ABCC8, SLC28A3, KCNA3, DNMT3B, PIK3CB, LCP1, TLR9, TNFAIP3, MAP3K11, NUCLEOLIN, FHIT, ROS1, CXCL12, NCOA1, BCL2, RAC1, MNX1, RNASE12, CD247, MIR106B,
MIR125B1, CYP3A4, CD40LG, DICER1, CDKN2A, TERT, SLC3A2, DTNB, PIK3R1, RAD51, EIF4G1, TMEM132D, NTRK1, ARHGAP24, NFKB1, HTC2, DOK1, XRCC5, PKLR, PER2, GZMB, MMP9, IGKV3-20, SLC29A1, ASCC1,
TNFSF8, TARBP2, FBLIM1, MIR34A, PPP2R1B, FGFR4, F3, WNT3, HSPA4, CTPS1, SLC2A1, IRF5, GDE1, SIRT3, BBC3, CD9, NOS3, CDR3, MIR1206, CDR1, FLT4, ITGAL, TNFRSF17, SYT1, IL2RB,
IL21R, BTG4, AQP1, MAPK3, BCL2L2, IRF4, NFKB2, REL, AIMP2, WNT5A, DUSP2, SLU7, MIR29A, CD180, PRDM1, SLAMF1, TAP2, EGR3, DEL13Q14, GOPC, YY1, CDKN2B-AS1, IL15, IL7, FOS,
EDNRA, IGHV3-23, MRPL28, NOTCH1, CD47, NAT1, RAD52, TRG, TRIP13, WNK1, CASR, CD52, CD27, HSPG2, DNMT1, PSIP1, SHC3, TRBV20OR9-2, NFE2L2, PENK, SRSF2, QPCT, CASP3, RNF19A, RAD54L,
MAP2K1, CD33, CD200, EFNA4, HOXB7, CCR6, STAT5B, RAG2, SSTR2, GSK3B, HLA-G, PRELP, RTEL1, XIAP, SLC2A4, ZBTB7A, MZB1, PRMT5, PRKD2, MYD88, DOCK11, PTP4A2, GRB7, CCND1, CTNNB1,
PLAAT4, MYC, SALL1, GNB3, CD53, LTBR, TMED7, MAP3K20, IL1A, LTB, TP53COR1, CALM1, KRT20, CRLF2, TRIM13, SUB1, LONP1, CLPTM1L, RBM45, FCRL5, ACOXL-AS1, TNFSF18, MIR17, TNFRSF25, PDE4B,
WNT16, BCL3, SND1, PIK3R2, SCT, HLA-DPB1, BCL11A, IGHD3-9, TNFRSF18, CSF2, BCL2L1, CHST11, MAP3K5, MIR20A, CD68, THPO, ISG20, SMYD3, G6PD, AKR1C4, ABCC1, PPP1R13B, MTOR, CLLS2, MIR29B1,
PRIMA1, OGFOD1, BANK1, PNP, ATN1, TSLP, MIR203A, NFKBIE, MARK2, TIGAR, BCL10, ANXA7, BIRC3, BRAF, PPP1R12C, APOH, PIM3, RB1, RNH1, GDF1, EDN1, CILK1, IL6, MIR212, BCL2L2-PABPN1,
AICDA, TFRC, IL16, RN7SL263P, PTPN4, ERCC4, FRA16A, MIR337, UGT2B17, TICAM2, TWIST2, IGHJ3, ANPEP, IPCEF1, SLCO6A1, MPL, PSMB6, PHLPP1, FCGR3B, DERL1, NR1H4, CASC19, MYCL, PPP2R5C, H2AC19,
SKP2, PDE4D, SAMD9L, IGHV4-39, NRP1, HPX, CXCR4, POT1, ZMAT3, SFRP1, IRF2, MTHFR, BFAR, CRNN, MDM2, MIR21, TNFSF11, EPO, MAGED4, KLHL7, NOTCH3, AHSA1, MYBL2, XPO1, MYLIP,
MIR532, EIF4EBP1, CDKN3, ACP1, IGF1, FBXW7, CXCL9, IRF8, IFNGR1, CD14, HMMR, TRAF2, E2F7, MIR34C, PSMD9, BLK, HSPB1, NR0B2, MIR34B, TNFSF14, CSF3, CCL19, ZNRD2, SCN10A, TIA1,
GABPA, MAGEA1, S100A8, PAEP, DKK3, SOX11, SFRP4, FCGR2A, GSTM1, MARCHF8, CD40, PDE1B, IGHV3-21, RPA1, MIR150, FARP2, FCRL1, STAT1, CCL28, DNMT3A, CSF3R, TMED7-TICAM2, STAT3, HRAS, APRT,
CD3D, IL17C, MIR222, PROM1, SART3, SMAD7, PDLIM7, BIK, APAF1, LDOC1, ZFP36, RFX7, SFRP5, ITPR3, CDC37, BCL2L11, DPP9, CXCR3, FGFR3
